GO term: COPII vesicle coat
Species: Dictyostelium discoideum
Database: Gene Ontology annotations
Description: One of two multimeric complexes that forms a membrane vesicle coat. COPII is best characterized in S. cerevisiae, where the subunits are called Sar1p, Sec13p, Sec31p, Sec23p, and Sec24p. Vesicles with COPII coats are found associated with endoplasmic reticulum (ER) membranes at steady state.
Identifier: GO:0030127
Parent terms: is a vesicle coat; part of ER to Golgi transport vesicle membrane
Aspect: cellular component
Evidence codes: IBA biological aspect of ancestor; IEA electronic annotation; ISS sequence or structural similarity

Genes annotated directly (3):
- sec13 (WD40 repeat-containing protein): part of, ISS; IBA
- cpras1 (Ras GTPase domain-containing protein): part of, IEA
- sarA (ARF/SAR superfamily protein): part of, ISS; IBA

Genes annotated directly: part of, IBA (4):
DDB_G0282209, DDB_G0292396, sarB, sec31

Genes annotated directly: part of, IEA; IBA (4):
sec24l sec24 sec23 DDB_G0271044
